# pyrimidine ribonucleotides interconversion

Organism: Mus musculus
Source: MouseCyc, ConsensusPathDB

Genes (10):
Ctps1 Ctps2 Nme1 Nme2 Nme3 Nme4 Nme5 Nme6 Nme7 Rp2
